Gene list: MP_ABNORMAL_GRANULOCYTE_DIFFERENTIATION
Species: Mus musculus
Database: MSigDB 2026.2.Mm, Mammalian Phenotype Ontology
Description: atypical production of or inability to produce leukocytes that have abundant granules in the cytoplasm, including basophils, neutrophils, and eosinophils
Exact source: MP:0008111

Members (37):
Plek2, Mir223, Lbr, Sin3b, Il10rb, Mcemp1, Sh2b3, Nras, Cxcr2, Plscr1, Pla2g4a, Spi1, Inpp5d, Siglecf, Nfkbia, Il3, Gfi1, Kmt2e, Csf3r, Npm1, Tpsb2, Senp1, Gt(ROSA)26Sor, Ptprc, Rac2,
Pla2g3, Gab2, Git2, Ndst2, Plcd1, Rnase2a, Mecom, Stat5a, Ikzf1, Cebpe, Il17ra, Tpsab1
